Organism: Homo sapiens
Source: Harmonizome dataset HMDB Metabolites of Enzymes
Set type: metabolite
Association: protein-metabolite associations by manual literature curation
Measurement: association by literature curation

Genes (34):
- APOA1 (apolipoprotein A1)
- APOA4 (apolipoprotein A4)
- APOA5 (apolipoprotein A5)
- APOB (apolipoprotein B)
- APOC3 (apolipoprotein C3)
- APOE (apolipoprotein E)
- CD36 (CD36 molecule (CD36 blood group))
- CEL (carboxyl ester lipase)
- CES1 (carboxylesterase 1)
- CETP (cholesteryl ester transfer protein)
- CPT1A (carnitine palmitoyltransferase 1A)
- CPT1B (carnitine palmitoyltransferase 1B)
- CPT2 (carnitine palmitoyltransferase 2)
- DGAT1 (diacylglycerol O-acyltransferase 1)
- DGAT2 (diacylglycerol O-acyltransferase 2)
- LIPA (lipase A, lysosomal acid type)
- LIPC (lipase C, hepatic type)
- LIPE (lipase E, hormone sensitive type)
- LIPF (lipase F, gastric type)
- LIPG (lipase G, endothelial type)
- LPL (lipoprotein lipase)
- MGLL (monoglyceride lipase)
- MOGAT1 (monoacylglycerol O-acyltransferase 1)
- MOGAT2 (monoacylglycerol O-acyltransferase 2)
- MOGAT3 (monoacylglycerol O-acyltransferase 3)
- MTTP (microsomal triglyceride transfer protein)
- P4HB (prolyl 4-hydroxylase subunit beta)
- PLB1 (phospholipase B1)
- PNLIP (pancreatic lipase)
- PNLIPRP1 (pancreatic lipase related protein 1)
- PNLIPRP2 (pancreatic lipase related protein 2 (gene/pseudogene))
- PNPLA3 (patatin like domain 3, 1-acylglycerol-3-phosphate O-acyltransferase)
- PNPLA4 (patatin like domain 4, phospholipase and triacylglycerol lipase)
- SLC27A1 (solute carrier family 27 member 1)

Gene list: TG(14:0/20:3n6/22:5(7Z,10Z,13Z,16Z,19Z))
Link: http://www.hmdb.ca/metabolites/HMDB42628
